# maintenance of mitochondrion location

Organism: Homo sapiens
Source: Gene Ontology annotations
Aspect: biological process
Evidence codes: IMP mutant phenotype

Any process in which a mitochondrion is maintained in a specific location within a cell and prevented from moving elsewhere.

Genes annotated directly (1):
- ATP2A1 (ATPase sarcoplasmic/endoplasmic reticulum Ca2+ transporting 1): involved in, IMP PMID:19061639

Identifier: GO:0051659
Synonyms: maintenance of mitochondria localization
Parent terms: is a mitochondrion localization; is a maintenance of organelle location
